GO term: skeletal muscle satellite cell activation
Species: Canis lupus familiaris
Database: Gene Ontology annotations
Description: The change of a skeletal muscle satellite cell from a mitotically quiescent to a mitotically active state following exposure to some activating factor such as a cellular or soluble ligand. In adult muscle, satellite cells become activated to divide and differentiate in response to muscle damage.
Identifier: GO:0014719
Parent terms: is a cell activation
Aspect: biological process
Evidence codes: IEA electronic annotation

Genes annotated directly (1):
- EPHB1 (EPH receptor B1): involved in, IEA
